# dolichol kinase activity

Organism: Homo sapiens
Source: Gene Ontology annotations
Aspect: molecular function
Evidence codes: EXP inferred from experiment; IBA biological aspect of ancestor; IDA direct assay; IEA electronic annotation; IMP mutant phenotype; TAS traceable author statement

Catalysis of the reaction: CTP + dolichol = CDP + dolichyl phosphate.

Genes annotated directly (1):
- DOLK (dolichol kinase): enables, IDA PMID:12213788; IDA PMID:16923818; EXP PMID:17273964; IMP PMID:22242004; 3 more

Identifier: GO:0004168
Parent terms: is a kinase activity; is a phosphotransferase activity, alcohol group as acceptor
